# BIPOLAR DISORDER (BODY MASS INDEX INTERACTION)

Organism: Homo sapiens
Source: Enrichr library GWAS Catalog 2025
Set type: genes mapped to variants associated with a trait
Resource: https://www.ebi.ac.uk/gwas

Genes (9):
- CDH23 (cadherin related 23)
- FBXL17 (F-box and leucine rich repeat protein 17)
- GYPA (glycophorin A (MNS blood group))
- MARCKS (myristoylated alanine rich protein kinase C substrate)
- MCTP2 (multiple C2 and transmembrane domain containing 2)
- TCF7L2 (transcription factor 7 like 2)
- TMEM132B (transmembrane protein 132B)
- TRIM42 (tripartite motif containing 42)
- WWOX (WW domain containing oxidoreductase)
